Organism: Homo sapiens
Source: Enrichr library Rummagene signatures
Set type: gene sets mined from supplementary tables of open-access papers
Resource: https://rummagene.com/

Labelled up (18):
- ATP6V1G2 (ATPase H+ transporting V1 subunit G2)
- BANK1 (B cell scaffold protein with ankyrin repeats 1)
- BARD1 (BRCA1 associated RING domain 1)
- CCDC141 (coiled-coil domain containing 141)
- ERO1B (endoplasmic reticulum oxidoreductase 1 beta)
- HFE (homeostatic iron regulator)
- HSPA1B (heat shock protein family A (Hsp70) member 1B)
- NYNRIN (NYN domain and retroviral integrase containing)
- OAS3 (2'-5'-oligoadenylate synthetase 3)
- PLK3 (polo like kinase 3)
- PRKD1 (protein kinase D1)
- S100B (S100 calcium binding protein B)
- SCN7A (sodium voltage-gated channel alpha subunit 7)
- STARD9 (StAR related lipid transfer domain containing 9)
- STON1 (stonin 1)
- STON1-GTF2A1L (STON1-GTF2A1L readthrough)
- SYTL3 (synaptotagmin like 3)
- TLCD2 (TLC domain containing 2)

Gene set: PMC7471622-mmc8.xlsx-Up In T2D beta-Unnamed 10
Study: PMC7471622
